Organism: Homo sapiens
Source: Human Phenotype Ontology gene annotations

Genes with this phenotype in their diseases (4):
- ABCC6 (ATP binding cassette subfamily C member 6): Generalized arterial calcification of infancy (ORPHA:51608, frequent); arterial calcification, generalized, of infancy, 1 (OMIM:208000, 1/1)
- CCN6 (cellular communication network factor 6): Progressive pseudorheumatoid dysplasia (ORPHA:1159, occasional)
- ENPP1 (ectonucleotide pyrophosphatase/phosphodiesterase 1): Generalized arterial calcification of infancy (ORPHA:51608, frequent); arterial calcification, generalized, of infancy, 1 (OMIM:208000, 1/1)
- NT5E (5'-nucleotidase ecto): hereditary arterial and articular multiple calcification syndrome (OMIM:211800)

Phenotype: Periarticular calcification
Calcified deposits in soft tissue structures outside a joint.
Identifier: HP:0025477
Parent terms: is a Ectopic calcification
